metabolism in mitochondria, peroxisome (M187)
Homo sapiens, Blood transcription modules (Li and others, 2014)

Genes (12):
- CYP4A11 (cytochrome P450 family 4 subfamily A member 11)
- EHHADH (enoyl-CoA hydratase and 3-hydroxyacyl CoA dehydrogenase)
- AGXT2 (alanine--glyoxylate aminotransferase 2)
- CYP4A22 (cytochrome P450 family 4 subfamily A member 22)
- SLC10A2 (solute carrier family 10 member 2)
- SLC28A1 (solute carrier family 28 member 1)
- LOC100422737
- SLC2A2 (solute carrier family 2 member 2)
- GLYAT (glycine-N-acyltransferase)
- ACMSD (aminocarboxymuconate semialdehyde decarboxylase)
- PRODH2 (proline dehydrogenase 2)
- LOC100130232
